Organism: Homo sapiens
Source: MSigDB 2026.2.Hs, GO biological process

Members (65):
WDR73, RAB11A, MISP, CLIP4, CIB1, PLK1, FSD1, SLAIN1, KATNBL1, KANK1, TBCB, SLK, TACC1, RHOA, CHP1, HOOK1, KPNB1, TLN1, CLASP1, TUBGCP6, CCDC88C, PPFIA1, PAFAH1B1, CPAP, PDE4DIP,
MAP10, HOOK2, CLIP3, STMN3, KIF21A, PLK3, PCM1, NUMA1, TRDN, CEP126, TACC2, CLIP2, TUBG1, PPFIBP1, TACC3, LIMK2, CCDC88A, KATNAL2, TUBGCP2, DLG1, KIF19, TUBGCP4, CAMSAP2, CRIPT, TPPP,
CCDC88B, TUBGCP3, KATNAL1, TUBG2, CLIP1, SLAIN2, KATNA1, KATNB1, EZR, MAPT, TRPV4, CCDC13, DYNC1H1, TUBGCP5, HOOK3

Gene set: GOBP_CYTOPLASMIC_MICROTUBULE_ORGANIZATION
cytoplasmic microtubule organization
Exact source: GO:0031122
